Unclassified glucosidases (GLUS-U)
Drosophila melanogaster, FlyBase gene groups

Identifier: FBgg0001672
Parent terms: subgroup of Glucosidases (GLUS)

Members (2):
- CG16965 (uncharacterized protein)
- GCS1 (Glucosidase 1)
